Relations of Homo sapiens CCDC12 in curated interaction databases, through Pathway Commons

CCDC12 interacts with AAR2 (BioGRID) [PMID 33961781]; AQR (BioGRID) [PMID 33961781]; ARHGEF19 (IntAct/BioGRID) [PMID 32203420]; ATG12 (BioGRID) [PMID 33961781]; ATG16L1 (BioGRID) [PMID 30196744]; ATG5 (IntAct/BioGRID) [PMID 20562859, 32296183, 33961781]; BCAS2 (BioGRID) [PMID 33961781]; BRD4 (BioGRID) [PMID 32416067]; BUD31 (BioGRID) [PMID 26344197, 33961781]; C20orf141 (BioGRID) [PMID 33961781]; CALML3 (BioGRID) [PMID 33961781]; CD2BP2 (BioGRID) [PMID 35271311]; CD6 (BioGRID) [PMID 33961781]; CDC40 (BioGRID) [PMID 26344197, 33961781]; CDC5L (BioGRID) [PMID 29395067, 33961781]; CHMP4C (BioGRID) [PMID 26344197]; CPSF6 (BioGRID) [PMID 35271311]; CRNKL1 (IntAct/BioGRID) [PMID 22365833, 26344197, 33961781]; CWC15 (BioGRID) [PMID 33961781]; CWF19L1 (BioGRID) [PMID 33961781]; CWF19L2 (BioGRID) [PMID 33961781]; DHDH (BioGRID) [PMID 26186194]; DHX35 (BioGRID) [PMID 33961781]; DHX8 (IntAct/BioGRID) [PMID 26186194, 28514442, 33961781, 34079125]; DNAJC17 (BioGRID) [PMID 33961781].
CCDC12 interacts with DNAJC9 (BioGRID) [PMID 35831314]; DOT1L (BioGRID) [PMID 35850772]; DVL3 (IntAct/BioGRID) [PMID 28514442, 33961781]; E2F4 (BioGRID) [PMID 35253629]; EFTUD2 (BioGRID) [PMID 33961781]; ELAVL2 (IntAct/BioGRID) [PMID 28514442, 33961781]; ENG (IntAct/BioGRID) [PMID 31540324]; EZH2 (BioGRID) [PMID 27634302]; GPATCH1 (BioGRID) [PMID 33961781]; H4C1 (BioGRID) [PMID 30804502]; H4C11 (BioGRID) [PMID 30804502]; H4C12 (BioGRID) [PMID 30804502]; H4C13 (BioGRID) [PMID 30804502]; H4C14 (BioGRID) [PMID 30804502]; H4C15 (BioGRID) [PMID 30804502]; H4C16 (BioGRID) [PMID 30804502]; H4C2 (BioGRID) [PMID 30804502]; H4C3 (BioGRID) [PMID 30804502]; H4C4 (BioGRID) [PMID 30804502]; H4C5 (BioGRID) [PMID 30804502]; H4C6 (BioGRID) [PMID 30804502]; H4C8 (BioGRID) [PMID 30804502]; H4C9 (BioGRID) [PMID 30804502]; HNRNPC (BioGRID) [PMID 33961781]; HNRNPCL1 (BioGRID) [PMID 33961781].
CCDC12 interacts with HNRNPH1 (BioGRID) [PMID 26760575]; HNRNPL (BioGRID) [PMID 28611215]; HNRNPUL2 (BioGRID) [PMID 33961781]; IGFBP5 (BioGRID) [PMID 33961781]; ISY1 (BioGRID) [PMID 33961781]; KIAA1143 (IntAct/BioGRID) [PMID 28514442, 33961781]; LDAF1 (BioGRID) [PMID 33961781]; LRRC46 (IntAct/BioGRID) [PMID 26186194, 28514442, 33961781]; LUC7L2 (BioGRID) [PMID 26186194]; LZTS2 (IntAct/BioGRID) [PMID 28514442, 33961781]; MAGEA10 (BioGRID) [PMID 26186194]; MAGEA9 (BioGRID) [PMID 33961781]; MAGEA9B (BioGRID) [PMID 33961781]; MEN1 (BioGRID) [PMID 35850772]; MRPS18C (BioGRID) [PMID 33961781]; MYC (BioGRID) [PMID 35013218]; MYCN (BioGRID) [PMID 35013218]; NR2C2 (BioGRID) [PMID 30463901]; NUB1 (BioGRID) [PMID 33961781]; PABPC5 (BioGRID) [PMID 33961781]; PLK2 (BioGRID) [PMID 26186194]; PPIE (IntAct/BioGRID) [PMID 26186194, 28514442, 33961781]; PPIL1 (BioGRID) [PMID 33961781]; PRPF19 (IntAct/BioGRID) [PMID 28514442, 33961781, 35271311]; RABGGTA (BioGRID) [PMID 33961781].
CCDC12 interacts with RALYL (IntAct/BioGRID) [PMID 26186194, 28514442, 33961781]; RBM22 (BioGRID) [PMID 33961781]; RBM39 (BioGRID) [PMID 35271311]; RC3H2 (BioGRID) [PMID 30209976]; RPL27 (BioGRID) [PMID 35831314]; S100A2 (BioGRID) [PMID 33961781]; SF3A1 (BioGRID) [PMID 35271311]; SF3B1 (BioGRID) [PMID 35271311]; SNIP1 (IntAct/BioGRID) [PMID 26186194, 28514442, 30404004, 33961781]; SNRNP40 (IntAct/BioGRID) [PMID 26186194, 28514442, 33961781, 37689310]; SNRPA (BioGRID) [PMID 35271311]; SNRPA1 (IntAct/BioGRID) [PMID 26186194, 28514442, 33961781]; SNRPB (BioGRID) [PMID 35271311]; SNRPB2 (BioGRID) [PMID 35271311]; SNRPC (BioGRID) [PMID 35271311]; SNRPE (IntAct/BioGRID) [PMID 28514442, 33961781]; SNRPF (BioGRID) [PMID 35271311]; SNRPG (BioGRID) [PMID 28514442, 33961781]; SNRPGP15 (IntAct) [PMID 28514442]; SNRPN (IntAct/BioGRID) [PMID 28514442, 33961781]; SNW1 (BioGRID) [PMID 33961781]; SRSF3 (BioGRID) [PMID 33961781]; SRSF6 (BioGRID) [PMID 33961781]; SRSF7 (BioGRID) [PMID 33961781]; SYF2 (IntAct/BioGRID) [PMID 28514442, 33961781].
CCDC12 interacts with TMEM51 (BioGRID) [PMID 33961781]; TOP1 (BioGRID) [PMID 35271311]; TSSC4 (IntAct/BioGRID) [PMID 26186194, 28514442, 33961781]; USB1 (IntAct/BioGRID) [PMID 26186194, 28514442, 33961781]; VKORC1 (BioGRID) [PMID 21103663]; WDR83 (IntAct/BioGRID) [PMID 26186194, 28514442, 33961781]; XAB2 (BioGRID) [PMID 33961781]; YJU2 (IntAct/BioGRID) [PMID 26186194, 28514442, 33961781]; ZC3H11A (BioGRID) [PMID 33961781]; ZC3H18 (BioGRID) [PMID 29298432]; ZCCHC10 (BioGRID) [PMID 33961781]; ZRANB1 (BioGRID) [PMID 35944360].